Gene list: PYCARD-AS1
Species: Homo sapiens
Database: Enrichr library lncHUB lncRNA Co-Expression
Set type: genes whose expression correlates most with the named gene across public RNA-seq samples
Resource: https://amp.pharm.mssm.edu/lnchub/

Genes (100):
- ADAT3 (adenosine deaminase tRNA specific 3)
- ADCK5 (aarF domain containing kinase 5)
- ADRM1 (ADRM1 26S proteasome ubiquitin receptor)
- ALDH16A1 (aldehyde dehydrogenase 16 family member A1)
- ANTKMT (adenine nucleotide translocase lysine methyltransferase)
- AP2S1 (adaptor related protein complex 2 subunit sigma 1)
- APBA3 (amyloid beta precursor protein binding family A member 3)
- APEX2 (apurinic/apyrimidinic endodeoxyribonuclease 2)
- AXIN1 (axin 1)
- BAK1 (BCL2 antagonist/killer 1)
- BCL2L12 (BCL2 like 12)
- BOLA2 (bolA family member 2)
- BOLA2-SMG1P6 (BOLA2-SMG1P6 readthrough)
- BOLA2B (bolA family member 2B)
- BRMS1 (BRMS1 transcriptional repressor and anoikis regulator)
- CAPN15 (calpain 15)
- CARD19 (caspase recruitment domain family member 19)
- CENPM (centromere protein M)
- CLTB (clathrin light chain B)
- COMTD1 (catechol-O-methyltransferase domain containing 1)
- CYBA (cytochrome b-245 alpha chain)
- DCTPP1 (dCTP pyrophosphatase 1)
- DGKQ (diacylglycerol kinase theta)
- DNPEP (aspartyl aminopeptidase)
- DOHH (deoxyhypusine hydroxylase)
- DTX2 (deltex E3 ubiquitin ligase 2)
- EIF6 (eukaryotic translation initiation factor 6)
- ETHE1 (ETHE1 persulfide dioxygenase)
- ETV7 (ETS variant transcription factor 7)
- FBXL6 (F-box and leucine rich repeat protein 6)
- GIPC1 (GIPC PDZ domain containing family member 1)
- GNB1L (G protein subunit beta 1 like)
- GUK1 (guanylate kinase 1)
- HPS6 (HPS6 biogenesis of lysosomal organelles complex 2 subunit 3)
- IFI35 (interferon induced protein 35)
- IKBKE (inhibitor of nuclear factor kappa B kinase subunit epsilon)
- JOSD2 (Josephin domain containing 2)
- KLF16 (KLF transcription factor 16)
- LGALS9 (galectin 9)
- LSM7 (LSM7 homolog, U6 small nuclear RNA and mRNA degradation associated)
- MMEL1 (membrane metalloendopeptidase like 1)
- MRPL23 (mitochondrial ribosomal protein L23)
- MRPS34 (mitochondrial ribosomal protein S34)
- NAA10 (N-alpha-acetyltransferase 10, NatA catalytic subunit)
- NAGPA (N-acetylglucosamine-1-phosphodiester alpha-N-acetylglucosaminidase)
- NCLN (nicalin)
- NOC4L (nucleolar complex associated 4 homolog)
- NOSIP (nitric oxide synthase interacting protein)
- NT5C (5', 3'-nucleotidase, cytosolic)
- PFN1 (profilin 1)
- PHLDA2 (pleckstrin homology like domain family A member 2)
- PKMYT1 (protein kinase, membrane associated tyrosine/threonine 1)
- PKP3 (plakophilin 3)
- PPP4C (protein phosphatase 4 catalytic subunit)
- PRELID1 (PRELI domain containing 1)
- PSMB10 (proteasome 20S subunit beta 10)
- PSMB8 (proteasome 20S subunit beta 8)
- PSMB9 (proteasome 20S subunit beta 9)
- PUS1 (pseudouridine synthase 1)
- PUSL1 (pseudouridine synthase like 1)
- PYCARD (PYD and CARD domain containing)
- REEP4 (receptor accessory protein 4)
- RHOG (ras homolog family member G)
- RIN1 (Ras and Rab interactor 1)
- RNF126 (ring finger protein 126)
- RNPEPL1 (arginyl aminopeptidase like 1)
- RPS6KA4 (ribosomal protein S6 kinase A4)
- RPUSD1 (RNA pseudouridine synthase domain containing 1)
- SH3BGRL3 (SH3 domain binding glutamate rich protein like 3)
- SIRT6 (sirtuin 6)
- SIRT7 (sirtuin 7)
- SLC52A2 (solute carrier family 52 member 2)
- SLX1A (structure-specific endonuclease subunit SLX1A)
- SLX1B (structure-specific endonuclease subunit SLX1B)
- SMPD2 (sphingomyelin phosphodiesterase 2)
- SSNA1 (SS nuclear autoantigen 1)
- STX4 (syntaxin 4)
- TBL3 (transducin beta like 3)
- TEDC1 (tubulin epsilon and delta complex 1)
- THOC6 (THO complex subunit 6)
- TLNRD1 (talin rod domain containing 1)
- TMEM102 (transmembrane protein 102)
- TMEM160 (transmembrane protein 160)
- TMEM250 (transmembrane protein 250)
- TMEM265 (transmembrane protein 265)
- TMEM54 (transmembrane protein 54)
- TOR2A (torsin family 2 member A)
- TRABD (TraB domain containing)
- TRAF2 (TNF receptor associated factor 2)
- TRAF7 (TNF receptor associated factor 7)
- TRAPPC5 (trafficking protein particle complex subunit 5)
- TSPO (translocator protein)
- TYMP (thymidine phosphorylase)
- UQCC4 (ubiquinol-cytochrome c reductase complex assembly factor 4)
- WDR4 (WDR4 tRNA N7-guanosine methyltransferase non-catalytic subunit)
- ZDHHC12 (zDHHC palmitoyltransferase 12)
- ZNF575 (zinc finger protein 575)
- ZNF598 (zinc finger protein 598, E3 ubiquitin ligase)
- ZNF668 (zinc finger protein 668)
- ZNF771 (zinc finger protein 771)
